# crossover junction DNA endonuclease activity

Organism: Xenopus laevis
Source: Gene Ontology annotations
Aspect: molecular function
Evidence codes: IEA electronic annotation

Catalysis of the endonucleolytic cleavage at a junction such as a reciprocal single-stranded crossover between two homologous DNA duplexes (Holliday junction).

Genes annotated directly (1):
- mus81.L (MUS81 structure-specific endonuclease subunit L homeolog): enables, IEA

Identifier: GO:0008821
Synonyms: crossover junction endodeoxyribonuclease activity; crossover junction endoribonuclease activity; endodeoxyribonuclease RUS activity
Parent terms: is a DNA endonuclease activity, producing 3'-phosphomonoesters
